# HRH1/2 -> Membrane Polarization

Organism: Homo sapiens
Source: Enrichr library Elsevier Pathway Collection
Set type: genes taking part in a curated pathway
Resource: http://www.transgene.ru/disease-pathways/

Genes (10):
- GNAQ (G protein subunit alpha q)
- GNAS (GNAS complex locus)
- HRH1 (histamine receptor H1)
- HRH2 (histamine receptor H2)
- ITPR1 (inositol 1,4,5-trisphosphate receptor type 1)
- KCNA5 (potassium voltage-gated channel subfamily A member 5)
- KCNC2 (potassium voltage-gated channel subfamily C member 2)
- KCNH2 (potassium voltage-gated channel subfamily H member 2)
- KCNN4 (potassium calcium-activated channel subfamily N member 4)
- PLCB3 (phospholipase C beta 3)
